microRNA set: NONMMUG007402
Species: Mus musculus
Database: miEAA, NPInter mature

microRNAs (7):
- mmu-miR-30d-5p
- mmu-miR-30b-5p
- mmu-miR-384-3p
- mmu-miR-30a-5p
- mmu-miR-30c-5p
- mmu-miR-544-5p
- mmu-miR-30e-5p
